microRNA set: sulfur compound metabolic process
Species: Mus musculus
Database: miEAA, miRPathDB GO Biological process mature

microRNAs (6):
- mmu-miR-151-5p
- mmu-miR-188-3p
- mmu-miR-1936
- mmu-miR-3074-2-3p
- mmu-miR-5110
- mmu-miR-697
